Organism: Mus musculus (genes given as human orthologs)
Source: Harmonizome dataset MPO Gene-Phenotype Associations
Set type: phenotype
Association: gene-phenotype associations from phenotyping studies of knockout mice
Measurement: association by various assays depending on phenotype

Genes (1):
- CD63 (CD63 molecule)

Set: abnormal kidney collecting duct principal cell morphology
any structural abnormality of the cuboidal epithelial cells found in the collecting ducts of the kidney which regulate sodium and potassium balance via channels located on the cells apical membrane. Aldosterone increases the number of Na+/K+-ATPase pumps that allow increased sodium reabsorption and potassium secretion whereas antidiuretic hormone (vasopressin) determines the expression of aquaporin channels on the cell surface; together, aldosterone and vasopressin let the principal cell control the quantity of water that is reabsorbed (Mammalian Phenotype Ontology, MP_0011757)
Link: http://www.informatics.jax.org/searches/Phat.cgi?id=MP:0011757
